Organism: Homo sapiens
Source: ChEA3 tissue library, other lower GI
Content: genes co-expressed with the factor in samples of this tissue

Co-expressed genes (300):
ATG4B IRF3 PIDD1 SPPL2B ANKRD13D SH3GLB2 SCAMP4 CSNK1D ASPSCR1 ZNF513 COQ4 DENND6B WDR13 CFAP157 LTBR PTPN18 NPDC1 FOXA2 TNFRSF25 NEIL1 TMEM134 GATD1 FOXJ1 DNAAF1 CAPS
SERINC2 GIGYF1 PROSER3 PABPN1 E4F1 FAAP20 KDM4B DYNC2I2 FASTK DDX51 ARFGAP2 CLBA1 CCDC24 HDAC10 NHERF2 MED25 SIRT7 ARFGAP1 MTATP6P1 CIRBP CLK3 BORCS8 HNRNPM NPIPB3 WASH6P
GOLGA2 YJU2B COX19 HMG20B SYTL1 BRF1 CRIP2 MRPL41 EMC10 CDK2AP2 PRR22 ID1 CIAO3 TPPP3 RNPC3 RAD9A CICP27 TCF25 TMC4 ACTMAP NAGK RASSF7 EMX2 CDK11B UPF3A
HDHD3 CDC37 IFT27 ZACN TUBB4B SLC75A1 HID1 ATP5F1D RALY RIPPLY3 PI4KB PILRB CITED4 SFSWAP SYF2 ANKZF1 DDX27 EDF1 ZNF768 HSF4 CPTP C6orf136 MPHOSPH8 ERICH1 MRI1
CYTH2 CDK10 VAMP2 CLPTM1L NOL3 RBM10 GMPPB CABP4 PORCN FAM234A P2RY11 GMPPA FAM50A INTS11 ADAMTS13 ARHGAP39 PPP1R13B EXD3 XAB2 SPHK2 DPH1 RDH13 EIF5B BRD3 FAM193B
PAX2 MSX1 CWC25 TRAPPC5 UCKL1 SNX22 ATP8B3 TRPM4 LYPLA2 OXLD1 DLX6 DYNC2I1 MIF PLPP2 AUP1 PLEKHH3 TUBGCP2 CLASRP PRR29 ECI1 CIMIP2B NFIC RP11-231C14.4 LRTOMT DMWD
ZMIZ2 C1orf159 PDAP1 MAP2K7 CNKSR1 ARFIP2 EIF3J BICDL2 NSUN5P2 ATAD3B PLIN5 SPOUT1 HSPBP1 PIAS3 DLX5 DHODH SMARCA4 NMT1 SAFB2 SSH3 PTOV1 UBE2G2 MT-ND3 BRICD5 DECR2
RGL3 LARP1B APBB3 GFOD2 ZNF672 WDR83 UBXN11 MTCO3P13 STXBP2 PPP1R13L CCDC17 PLXNA3 ZC2HC1C SDF2L1 PACS2 C1orf35 GNB2 ZNF692 SELENOS ANKRD11 OCEL1 RHOT2 PSMG3 ESRP2 CORO1B
ADCK5 BSG HSF1 STAG3L3 ARHGAP8 SH2D3A GGA1 MTDH TELO2 ATP5IF1 PALM3 ATP5ME PSMC5 ASCC2 SHARPIN CYB561 YIPF2 CAPN10 ZNF821 CRIP1 HAGH SH2B1 NRDE2 C15orf40 ZNF688
INO80E UBE2J2 GNPTG ZDHHC24 H3-3A POLN PHYHD1 CLDN3 PITPNM1 ABCA7 ARRDC1 MFSD2A CISD3 CIRSR EML2 RHPN1 NELFA SURF6 CFAP53 CDK11A FHAD1 MPST HOXB6 CFHR1 PFDN6
DALRD3 CIMIP2C HEXD DDX56 KRT19 RFX1 SAMD10 BCAP31 SAP25 POLM CD200 RPL32P3 C19orf25 LRRC36 RNASET2 ENDOV PIGQ ELAVL1 U2AF1L4 NPEPL1 SLC25A35 PMPCA CCDC34 GADD45GIP1 SYMPK
DNAAF4 TBC1D10B CA5A NDUFA3 MAPK9 PSENEN POLRMT DPP9 DRC7 AP1M1 MT-CO2 DTX2 CIMAP3 LRRC46 SAXO4 DNAJC7 AP2A2 GCAT SPMIP5 TEPSIN INO80B FKBP2 EBP WASH3P VPS28

Transcription factor: MZF1 (myeloid zinc finger 1)
